# Golgi membrane

Organism: Gallus gallus
Source: Gene Ontology annotations
Aspect: cellular component
Evidence codes: EXP inferred from experiment; IBA biological aspect of ancestor; IEA electronic annotation; ISS sequence or structural similarity

The lipid bilayer surrounding any of the compartments of the Golgi apparatus.

Genes annotated directly (16):
- RAB2A (RAB2A, member RAS oncogene family): is active in, IBA | located in, ISS; IEA
- UBIAD1 (UbiA prenyltransferase domain containing 1): is active in, IBA | located in, ISS; IEA
- SLC26A9 (solute carrier family 26 member 9): is active in, IEA
- MBTPS1 (membrane bound transcription factor peptidase, site 1): is active in, IEA | located in, IEA
- HACE1 (HECT domain and ankyrin repeat containing E3 ubiquitin protein ligase 1): is active in, IBA | located in, ISS
- SLC35B3 (solute carrier family 35 member B3): is active in, IBA; IEA
- GNAI3 (G protein subunit alpha i3): colocalizes with, IEA
- ST6GALNAC1 (ST6 N-acetylgalactosaminide alpha-2,6-sialyltransferase 1): is active in, IBA; IEA; ISS | located in, IEA; ISS
- SLC30A5 (solute carrier family 30 member 5): is active in, IEA | located in, ISS
- PAQR3 (progestin and adipoQ receptor family member 3): is active in, IEA
- SGMS1 (sphingomyelin synthase 1): is active in, IBA | located in, IEA; ISS
- A0A8V0XUZ9: is active in, IBA; IEA
- ARFGAP2 (ADP ribosylation factor GTPase activating protein 2): is active in, IEA | located in, IEA
- GLG1 (golgi glycoprotein 1): located in, EXP PMID:9066777; IEA
- CHP1 (calcineurin like EF-hand protein 1): located in, ISS
- UXS1 (UDP-glucuronate decarboxylase 1): is active in, IEA

Genes annotated directly: located in, IEA (264):
A0A8V0YCD9 A0A8V0Z095 A0A8V0Z1U8 A0A8V1A1P7 A4GALT ABCA5 ABCB6 ALDH7A1 AP3D1 APOO ARCN1 ARFGAP3 ARFGEF1 ARFGEF2 ARFIP1 ARFIP2 ARHGAP21 ARL2 ARL3 ASAP1 ATG9A ATL1 B3GNT4 B4GALT1 B4GALT2
B4GALT3 B4GALT4 B4GALT5 B4GALT6 B4GALT7 B4GALTL BET1L CAMK1G CAV1 CAV2 CAV3 CHST1 CHST10 CHST12 CHST13 CHST14 CHST2 CHST3 CHST6 CHST7 CHST8 CHST9 CLCN5 CLSTN1 CLSTN2
CLSTN3 COG1 COG2 COG3 COG4 COG5 COG6 COG7 COPA COPB1 COPB2 COPE COPG1 COPZ1 CORO7 DBNL DHCR24 DHH DOP1B DOPEY2 DRD2 EBAG9 ECE2 EGFR EMP2
ENTPD4 ERGIC2 FAIM2 FAM20C FNDC3A FUT10 FUT11 FUT4 FZD5 GABARAPL2 GAD2 GAL3ST1 GAL3ST2 GAL3ST4 GALNT10 GALNT11 GALNT12 GALNT13 GALNT14 GALNT15 GALNT16 GALNT18 GALNT2 GALNT3 GALNT6
GALNT7 GALNT9 GALNTL6 GBA2 GBF1 GBGT1 GCC1 GCNT1 GCNT2 GCNT4 GCNT7 GCOG8 GLIPR2 GLT8D1 GNPNAT1 GNPTAB GOLGA1 GOLGA2 GOLGA7B GOLIM4 GOLPH3 GOLPH3L GOLT1A GOLT1B GOPC
GORASP1 GORASP2 GPER1 HEPACAM2 HRAS HS3ST3A1 HS3ST3B1L HS3ST5 HS3ST6 ICA1 INPP5E KDELR3 KRAS LEPROT LFNG LOC101747844 LOC107050985 LOC419409 LYSMD3 MAN2A2 MANEAL MARCHF2 MARCHF4 MFNG MGAT4F
MGAT5 MGAT5B MMD2 MOSPD1 MPP4 MTOR MYO5A NAPEPLD NDFIP1 NDST2 NDST3 NDST4 NLRP3 NMNAT2 OSBP OTOF PGAP2 PI4K2A PI4KB PIKFYVE PITPNB PLA2G4A PLCE1 PLD1 PLD3
PLD4 PLPP3 PSEN1 PTGES2 PXYLP1 RAB11FIP3 RAB12 RAB26 RAB30 RAB36 RAB43 RASGRP1 RFNG RHBDF1 RNF24 ROCK1 RTN1 RXYLT1 SCAMP3 SCAP SCOC SEC16A SEC16B SEC23A SH3GLB2
SLC35A1 SLC35A3 SLC9A8 SMPD3 SNAP29 SREBF1 SREBF2 ST3GAL2 ST3GAL3 ST3GAL4 ST3GAL5 ST3GAL6 ST3GAL8 ST3GAL9 ST6GALNAC2 ST6GALNAC2L ST6GALNAC3 ST6GALNAC4 ST6GALNAC5 ST6GALNAC6 ST8SIA1 ST8SIA2 ST8SIA3 ST8SIA3L ST8SIA4
ST8SIA5 ST8SIA6 STEAP2 STX12 STX16 TBC1D20 TMBIM1 TMCO3 TMEM167A TMEM167B TMEM59 TMEM59L TMEM87B TMEM8C TNKS TNKS2 TPST1 TRAF3IP3 TRAPPC4 TRIM23 UGCG USO1 USP6 UST VPS13B
VTI1A WBSCR17 WHAMM WLS WSCD2 XYLT1 XYLT2 YIPF1 YIPF5 YIPF6 YKT6 ZDHHC23 ZDHHC4 ZDHHC9

Genes annotated directly: is active in, IBA (21):
- ATP2C2 (ATPase secretory pathway Ca2+ transporting 2)
- BLZF1 (basic leucine zipper nuclear factor 1)
- LDLRAD4 (low density lipoprotein receptor class A domain containing 4)
- MAN1A2 (mannosidase alpha class 1A member 2)
- MAN1C1 (mannosidase, alpha, class 1C, member 1)
- PCSK5 (proprotein convertase subtilisin/kexin type 5)
- PMEPA1 (prostate transmembrane protein, androgen induced 1)
- SCFD1 (sec1 family domain containing 1)
- SH3BP5 (SH3 domain binding protein 5)
- SLC35B1 (solute carrier family 35 member B1)
- SLC35B4 (solute carrier family 35 member B4)
- SLC35C2 (solute carrier family 35 member C2)
- SLC35D1 (solute carrier family 35 member D1)
- SLC35D3 (solute carrier family 35 member D3)
- SLC35E1 (solute carrier family 35 member E1)
- SLC35E2B (solute carrier family 35 member E2B)
- SLC35E3 (solute carrier family 35 member E3)
- SLC35E4 (solute carrier family 35 member E4)
- TMEM181 (transmembrane protein 181)
- TVP23A (trans-golgi network vesicle protein 23 homolog A)
- UNC50 (unc-50 inner nuclear membrane RNA binding protein)

Genes annotated directly: is active in, IBA | located in, IEA (55):
- MAN1A1 (mannosidase alpha class 1A member 1)
- LMAN2 (lectin, mannose binding 2)
- ACER2 (alkaline ceramidase 2)
- COPG2 (coatomer protein complex subunit gamma 2)
- VPS45 (vacuolar protein sorting 45 homolog)
- MFSD14A (major facilitator superfamily domain containing 14A)
- B3GALNT1 (beta-1,3-N-acetylgalactosaminyltransferase 1)
- A0A1D5P9Q8
- B3GNT3 (UDP-GlcNAc:betaGal beta-1,3-N-acetylglucosaminyltransferase 3)
- ACBD3 (acyl-CoA binding domain containing 3)
- LMAN2L (lectin, mannose binding 2 like)
- SEC22B (SEC22 homolog B, vesicle trafficking protein)
- A0A8V0X6I2
- ERGIC3 (ERGIC and golgi 3)
- C6orf89 (C6orf89 homolog)
- B3GALNT2 (beta-1,3-N-acetylgalactosaminyltransferase 2)
- B3GNT7 (UDP-GlcNAc:betaGal beta-1,3-N-acetylglucosaminyltransferase 7)
- ZDHHC13 (zinc finger DHHC-type containing 13)
- B3GAT1L (beta-1,3-glucuronyltransferase 1 like)
- ERGIC1 (endoplasmic reticulum-golgi intermediate compartment 1)
- B3GALT1 (beta-1,3-galactosyltransferase 1)
- B3GNT10 (UDP-GlcNAc:betaGal beta-1,3-N-acetylglucosaminyltransferase 10)
- LOC121106450 (solute carrier family 35 member A4)
- ZDHHC17 (zinc finger DHHC-type containing 17)
- PGAP3 (post-GPI attachment to proteins 3)
- B3GNT5 (UDP-GlcNAc:betaGal beta-1,3-N-acetylglucosaminyltransferase 5)
- ATP2C1 (ATPase secretory pathway Ca2+ transporting 1)
- MGAT2 (alpha-1,6-mannosyl-glycoprotein 2-beta-N-acetylglucosaminyltransferase)
- FKTN (fukutin)
- A0A8V0X2F7
- SGMS2 (sphingomyelin synthase 2)
- YIF1B (Yip1 interacting factor homolog B, membrane trafficking protein)
- MAN2A1 (mannosidase alpha class 2A member 1)
- LOC121108177 (fukutin related protein)
- PCSK7 (proprotein convertase subtilisin/kexin type 7)
- B3GAT1 (beta-1,3-glucuronyltransferase 1)
- A0A8V0X4M5
- A0A8V0X6H6
- FTCD (formimidoyltransferase cyclodeaminase)
- CASD1 (CAS1 domain containing 1)
- B3GALT5 (beta-1,3-galactosyltransferase 5)
- SYS1 (SYS1, golgi trafficking protein)
- GOLGA5 (golgin A5)
- B3GALT6 (beta-1,3-galactosyltransferase 6)
- B3GAT3 (beta-1,3-glucuronyltransferase 3)
- GOLGA3 (golgin A3)
- NAA60 (N-alpha-acetyltransferase 60, NatF catalytic subunit)
- FURIN (furin, paired basic amino acid cleaving enzyme)
- B3GALT2 (beta-1,3-galactosyltransferase 2)
- B3GNT9 (UDP-GlcNAc:betaGal beta-1,3-N-acetylglucosaminyltransferase 9)
- PGAP4 (post-GPI attachment to proteins GalNAc transferase 4)
- POMGNT1 (protein O-linked mannose N-acetylglucosaminyltransferase 1 (beta 1,2-))
- HPD (4-hydroxyphenylpyruvate dioxygenase)
- GOSR1 (golgi SNAP receptor complex member 1)
- RER1 (retention in endoplasmic reticulum sorting receptor 1)

Genes annotated directly: located in, IEA; ISS (16):
HAS2, ITM2B, KDELR2, LARGE1, LARGE2, MGAT4A, PI4K2B, PSEN2, QSOX1, RAB11A, SHH, SPPL2C, ST6GAL1, SURF4, TMEM173, TPST2

Genes annotated directly: is active in, IBA; IEA | located in, IEA (4):
SLC35C1, MANEA, SLC35A5, SLC35B2

Genes annotated directly: located in, ISS; IEA (21):
- CHPT1 (choline phosphotransferase 1)
- GOLGA7 (golgin A7)
- GPHRB (golgi pH regulator B)
- HAS3 (hyaluronan synthase 3)
- HS2ST1 (heparan sulfate 2-O-sulfotransferase 1)
- IHH (indian hedgehog)
- LITAF (lipopolysaccharide induced TNF factor)
- MAPKAP1 (mitogen-activated protein kinase associated protein 1)
- NRAS (neuroblastoma RAS viral oncogene homolog)
- PDCD10 (programmed cell death 10)
- RAB14 (RAB14, member RAS oncogene family)
- RAB33B (RAB33B, member RAS oncogene family)
- RAB6A (RAB6A, member RAS oncogene family)
- SH3GLB1 (SH3 domain containing GRB2 like endophilin B1)
- SLC10A7 (solute carrier family 10 member 7)
- SLC30A7 (solute carrier family 30 member 7)
- SLC39A13 (solute carrier family 39 member 13)
- SORL1 (sortilin related receptor 1)
- SPRING1 (SREBF pathway regulator in golgi 1)
- STX10 (syntaxin 10)
- TMEM251 (transmembrane protein 251)

Further genes annotated to more specific terms (1):
HID1

Identifier: GO:0000139
Synonyms: Golgi apparatus membrane
Parent terms: is a bounding membrane of organelle; part of Golgi apparatus
Child terms with annotated genes: cytoplasmic side of Golgi membrane (1)
